Organism: Homo sapiens
Source: MSigDB 2026.2.Hs, GO biological process

Members (49):
ADRB2 APP BAIAP2 CBLN1 CHRNA7 CUX2 DLG4 DVL1 EIF4A3 ELOVL4 GRIA1 GRIK2 GRIN1 GRIN2A GRIN2B GRIN2C GRIN2D GRM5 LRRK2 MAPK8IP2 MIR30B MTMR2 NLGN1 NLGN2 NLGN3
NLGN4X NRXN1 PNOC PRKAR1B PRKCZ PRKN PTEN PTK2B RELN RGS4 RIMS1 RIMS2 SHANK1 SHANK3 SLC8A2 SLC8A3 SSH1 STX1A STX1B TBC1D24 TMEM108 TMEM25 WNT7A ZMYND8

Gene set: GOBP_MODULATION_OF_EXCITATORY_POSTSYNAPTIC_POTENTIAL
modulation of excitatory postsynaptic potential
Exact source: GO:0098815
